GO term: positive regulation of termination of DNA-templated transcription
Species: Sus scrofa
Database: Gene Ontology annotations
Description: Any process that increases the rate, frequency or extent of DNA-templated transcription termination, the process in which transcription is completed; the formation of phosphodiester bonds ceases, the RNA-DNA hybrid dissociates, and RNA polymerase releases the DNA.
Identifier: GO:0060566
Synonyms: positive regulation of DNA-dependent transcription, termination; positive regulation of DNA-templated transcription, termination; positive regulation of termination of DNA-dependent transcription; positive regulation of transcription termination, DNA-dependent
Parent terms: is a regulation of termination of DNA-templated transcription; is a positive regulation of protein-containing complex disassembly; is a positive regulation of DNA-templated transcription
Regulates: positively regulates DNA-templated transcription termination
Child terms with annotated genes: positive regulation of termination of RNA polymerase II transcription (4)
Aspect: biological process
Evidence codes: IEA electronic annotation

Genes annotated directly (1):
- SETX (senataxin): involved in, IEA

Further genes annotated to more specific terms (3):
PPP1R10, PRR3, WNK1
